Disease: non-syndromic X-linked intellectual disability 19
Species: Homo sapiens
Database: Alliance of Genome Resources disease annotations
Description: A non-syndromic X-linked intellectual disability characterized by mild to moderate intellectual disability that has material basis in hemizygous or heterozygous mutation in the RPS6KA3 gene on chromosome Xp22.12.
Identifier: DOID:0112019
Synonyms: INTELLECTUAL DISABILITY, X-LINKED 19; MRX19; XLID19; X-linked intellectual developmental disorder 19; X-linked mental retardation 19
Parent terms: is a non-syndromic X-linked intellectual disability; is a X-linked dominant disease
Evidence codes: IAGP association of genotype and phenotype

Associated genes (1):
- RPS6KA3 (ribosomal protein S6 kinase A3): implicated, IAGP
